Organism: Gallus gallus
Source: Gene Ontology annotations
Aspect: molecular function
Evidence codes: IEA electronic annotation

Genes annotated directly (1):
- ASIC5 (acid sensing ion channel subunit family member 5): enables, IEA

GO term: bile acid-gated sodium channel activity
Enables the transmembrane transfer of a sodium ion by a channel that opens when bile acid has been bound by the channel complex or one of its constituent parts.
Identifier: GO:0160228
Parent terms: is a sodium channel activity
